# PMC8755441-mmc3.xlsx-IRF3-signif-Symbol IRF3

Organism: Homo sapiens
Source: Enrichr library Rummagene transcription factors
Set type: gene sets mined from supplementary tables of open-access papers
Resource: https://rummagene.com/

Genes (806):
SBK2, ODAD1, PM20D1, CAMKV, PNRC1, ZC4H2, APLP1, FRRS1, TMLHE, CALY, EDAR, SLC13A1, WNT7B, EPCAM, SEMA4G, ABLIM3, SSH3, USF2, SLC35D2, FGGY, NUP62, SACK1C, BRF2, KLHL21, AKT3,
EBF1, SLCO3A1, RELA, CLDN14, PRKAG2, HSPB2, SETBP1, CHAC2, SH3TC2, DOCK8, C1S, DLX4, PIGR, ALOX15, B4GALT6, NAALADL1, LRGUK, ODAD3, KLF11, IFITM10, OAZ3, YPEL2, ABCG2, AQP7P3, FBXL16,
TPD52L1, UNC5CL, FRMPD3, ATF7IP2, CCND2, EXPH5, SPTLC3, EPYC, S100G, APP, CREBRF, C4BPA, DUSP4, GPR135, RFX7, FA2H, SYNGR3, HMCN1, MZF1, PPP1R9A, GDPD5, SLCO1A2, PREX2, MESP2, CGNL1,
TRIQK, RTL1, GEMIN6, SLC2A4, C1QTNF6, FAM167A, GDF15, ADAM19, CACNG4, PALM2AKAP2, IL17RB, RGS6, FCGRT, NETO2, RAPGEFL1, ACP5, AXIN2, CCNO, WNK2, FBXO32, APMAP, CTBS, CATSPERB, STK32C, ZDHHC24,
SFRP5, STON1-GTF2A1L, CXCL12, BNC1, HEATR4, FAM171A2, PARM1, LSP1, MYLIP, SLC7A8, YDJC, PIANP, EMID1, NCF1C, PGLYRP4, EVA1C, NOTCH3, MLH3, PLEKHG5, FBXO2, PPP1R16B, STK32A, IGSF5, TTLL8, TMEM171,
TMEM35A, MAPK13, ETV4, ACVR1B, CAMK1D, KL, TRABD2B, THBD, MFRP, PRRT4, CD5L, DEGS2, WIF1, OLFML3, B4GALNT2, PLEKHD1, CHST13, ZNF385B, BEND5, RYR3, PDE6H, ADGRL2, CPEB4, ABCG1, ARHGEF6,
HSD3B7, CLTRN, EIF4EBP2, PERP, CASQ2, LRP4, SAMD14, ZBTB45, VRK3, ALDH1A1, DPYSL4, MX1, ASB9, SLC24A5, GADD45G, JAKMIP3, PSMB9, B4GALNT1, RTL9, HRH3, CTTNBP2, MYO5C, MECOM, CLCN5, PRSS23,
QPCT, NYAP1, ASTN1, QSOX1, CNTF, TRPA1, TINF2, SLCO1C1, ATP8A2, FAM216A, PKD1, FBXO36, CAMK2B, ZNF446, DACT1, ADGRL3, ZNF260, TBCEL, TRPM3, KCNMA1, BCL2, LRATD2, FKBP10, PTK2B, TTLL12,
SHISA3, NAP1L3, HAMP, GLRX, CD164L2, ISM1, DEPTOR, SCARF2, TNIP1, CLDN23, CLU, UBD, GRAMD1B, TFCP2L1, HSD11B2, POU2F3, CPXM2, DNAJC6, CHMP1A, POU4F1, PLPP2, SEMA4D, MSL3, RAPGEF5, TP53I11,
PDGFA, ENPEP, CARMIL3, GLRX2, STARD3, SELENOP, GRAMD1C, CDH5, PPM1J, TMEM200A, CDC42EP3, ADGRL1, ZCCHC12, CD247, FBXO41, MNMIP1, TUB, PDZD7, ASS1, RARRES1, CHST4, RALGPS1, PHYHIPL, THY1, LTBP4,
ADAMTS14, DLG4, PKP1, SLC12A2, NLGN1, NPY2R, FBLN5, HPSE, IL4I1, BCAT2, ALPL, SCUBE3, GPR68, GNAZ, C1QTNF5, ESR1, SLC2A12, CATSPER3, STK26, ACKR4, NID1, PGBD5, TFDP2, SGCD, GIPR,
EPOR, AMBP, SLC6A12, CA11, DNHD1, GPR153, ZNF25, MYBPC2, HOXA7, TMEM114, EPB41L1, UCN, FUZ, RBPJL, GLDN, DYNLT4, PIEZO2, APBA2, OXCT1, SLC4A11, HTRA3, TRIM66, VAMP2, ITPK1, DPEP1,
CFH, GGACT, HCRT, ERO1B, ZNF329, SSTR2, PDZK1, PLEKHG6, NPL, PROM1, PPFIBP2, SLC16A6, PRKCH, GRAMD1A, MTSS2, SLC6A9, ASPNAT, C1RL, PLA2G4E, CHRM1, BCL2L12, LMCD1, LSR, ZSCAN30, PPP1R15B,
PRDM1, TIMP2, CFAP263, WIPF2, AFM, IL15RA, PDK2, KCNJ2, SLC23A1, GUCA2A, EGFL8, ERC2, ARRDC4, PDZK1P1, CRISPLD2, MXI1, RNF212B, EDARADD, ZC3H12B, DCN, MAGEH1, CCDC152, IGFBPL1, CERKL, KCNN1,
CDON, ELL2, GRK3, PLCE1, PTOV1, NEIL2, AFAP1L1, RHBDL3, CPT1C, COL4A2, RIMS1, SCAF1, ITGB8, SEMA5B, MSS51, ROGDI, DTX3, PAX9, LUM, TIAM1, TLE2, PDGFD, ZFP30, NR2F1, ASPA,
SNAI2, PLAC9, FADS6, NR4A2, PARP11, AFF3, A1BG, CUX1, CCDC24, SLC9B2, FXYD5, RASIP1, CORO2B, CDKN1C, FAM184A, DGKG, CAMK1G, MAP1LC3A, UBAP1L, CCBE1, RAX, UBE2M, ATF5, ZNF880, CRYM,
CDC14B, ABLIM2, PTPN6, KDR, NCOA2, CFAP53, SPARC, CHRM4, GAS6, MX2, CDC50B, COL1A1, PSPH, GDF3, NNMT, GMPR, SORL1, GPC4, ASCL3, MMP19, RNF144A, IGLON5, BMP4, ETV2, ZNF853,
TGFB1I1, SIAE, TMEM150C, CLN6, NLRC4, BCAN, VIPR2, CPE, TMEM26, SMARCA2, LTB, FCAMR, BST2, ZPLD1, TRIB1, GALNT11, RHEBL1, SAMD11, EPB41L3, CECR2, GSX2, PLCD4, TRANK1, PDCD4, ELAC1,
POLD1, OGDHL, LHFPL3, TIMP4, HOXB5, KRT19, XKR4, SLC28A2, GLDC, ILDR2, RARB, UMODL1, PTPRU, TLX3, C2CD4C, PLXND1, GAB2, MERTK, CYTIP, SUSD5, SLC24A2, LPIN1, LIPI, RTKN, COBL,
TMTC2, EBF4, MYOZ1, CPQ, CFB, RGMA, NR1H2, MAP3K15, COL8A1, TNFRSF25, MGAT3, CLCN4, COL16A1, MYO1G, NPDC1, KIAA0513, CEMIP, CADM2, ADGRF3, POMC, GAB4, TMEM82, AQP7, JUN, CDHR1,
ZNF473, CCN5, CRLF1, SLC5A12, ARHGEF9, MIF4GD, BTBD19, CSF2RB, BCL2L14, SLC29A4, NRSN1, SYT11, BPGM, SHTN1, RAPGEF4, RXFP3, SLC26A2, CLEC11A, ZDHHC1, LPCAT1, TINAG, EFNA3, NCF1, ELFN1, PROK1,
HCN2, SEMA5A, LRRC25, STAC, RASSF4, AP2A1, CPM, NFKBIE, EMILIN3, NR1H4, PDP2, FAM162B, TSPAN11, TMPRSS3, IGFBP2, OOEP, HTATIP2, CERS4, TAL1, TMEM132E, SLC1A2, S100A13, KIF17, NRGN, TSPAN18,
ACOX2, WSCD1, ETFB, CMTM8, RBPMS2, RBP1, BPIFB1, ECE2, SLC2A14, RNF225, LRRC56, MED25, NCF1B, FLI1, LST1, PPP2R1A, CNNM2, SLC22A8, KRT222, TMOD4, TCHH, VSIG2, KLHL29, ARL5C, KCNJ16,
CDC14C, PAX6, FLYWCH2, ARHGEF37, P2RX5, CRTAC1, SLC27A2, SAMD10, KIF6, PCOLCE, FGF1, FBXL7, KCNJ1, CSMD1, MRPL50, SRGAP3, RENBP, TERT, CXCR3, SLC34A3, HSD17B2, MRC2, ECH1, ZNF536, COL4A1,
RASL11B, PXK, MTTP, EPM2A, PKIA, TUT4, ICAM4, UPP1, PPARA, P4HTM, ADGRB2, LHX1, MAPK4, FAXDC2, ERICH3, KCNF1, CPEB1, KCNK4, ASAH2, SLC4A4, ACOXL, SBK1, LRRC23, ADM, GRIP1,
ID1, MFGE8, BAIAP2L2, ITGB7, PCYOX1L, TBC1D9, METRN, SYNGR1, NRP2, ETNK2, VOPP1, MGLL, TENM4, MOXD1, AGR3, DPYSL5, SLC29A3, TRPV4, SLCO2A1, ELMO1, GAR1, ADORA1, ANKRD34B, KCNH1, RDH5,
TXNIP, C1QL1, XIRP2, CDYL2, TCP11, TBX3, STON1, TBC1D17, RCAN2, SFRP2, CLDN19, ACADSB, GPR4, AFAP1L2, SLC16A11, KCNQ2, PTPN5, PPP1R13L, FCHSD1, IRF3, CHST15, COL6A2, GRB7, C1QL4, CPT1B,
TNFRSF1B, ROBO2, GALNT10, ANG, SYTL2, WFDC3, RETREG1, BAIAP2L1, PLEKHG1, LRFN1, TNFRSF11B, ADAMTSL3, OLFM1, RET, SUPT3H, STOM, ATOSA, NDRG1, SLC2A3, DIPK1C, HPN, SLC44A3, ADAM33, LRRC32, GPR35,
FOXO3, DAB2, ARHGEF3, EFEMP2, LGALS1, ZCCHC18, SH3GL3, HENMT1, ITGA9, AQP9, KCNAB3, LIN7A, PLXDC2, COL15A1, NTM, CLDN22, CCDC170, ALDH1L1, EPB41L4A, AMIGO1, ST6GALNAC3, TMEM184A, RPL22L1, SOCS3, HACL2,
GADD45B, SYBU, FGF18, PPP4R4, SCN8A, CLSTN2, COXFA4L2, FBXO40, EPPK1, RIPPLY3, ARHGAP9, GRK5, TRIM28, SLC39A5, ADGRA3, SLC38A5, FOXK1, ATP2A3, CD82, ITPRIP, PIK3CD, DOK5, SLC5A3, PPP1R26, SHROOM4,
SUSD3, CPNE8, GNG7, CA12, CAVIN4, PANK1, PNPLA3, IRX4, DECR1, TPCN1, INPP4B, TLR2, CDK20, LZTS1, SLC17A4, AKT1S1, IL17RE, RASAL1, SESN2, BAMBI, EPS8L1, SRPX, HNF4G, MYBPH, IRX3,
RPS5, MFAP2, ADAM32, DOCK10, PPARGC1A, NEURL1, ZNF608, AQP7B, EFR3B, SLC9A8, PTCHD1, CTSW, KLHDC8B, TCEA2, ROR1, RTN1, ITGA8, ATP13A5, S1PR3, C1QTNF4, IGFBP7, SPTAN1, ZMIZ2, KIAA1755, ZNF566,
NPAS1, PTGER1, TMEM86A, CRMP1, GLB1L3, GALNT16

Study: PMC8755441
